respiratory failure
Rattus norvegicus, Rat Genome Database disease ontology annotations

A lung disease characterized by inadequate gas exchange by the respiratory system.

Identifier: DOID:11162
Synonyms: acute and chronic respiratory failure; acute-on-chronic respiratory failure; Respiratory Depression; Respiratory Insufficiency; respiratory insufficiency/failure; ventilatory depression
Parent terms: is a lung disease; is a Respiration Disorders
Child terms with annotated genes: immunodeficiency 100 (1); neuronal ceroid lipofuscinosis 15 (1); congenital myopathy 9A (1); congenital myopathy 17 (1); congenital myopathy 21 (1); neonatal lethal pontocerebellar hypoplasia, hypotonia, and respiratory insufficiency syndrome (1); asphyxiating thoracic dystrophy 4 (1); asphyxiating thoracic dystrophy 5 (1); myofibrillar myopathy 9 (1); neonatal respiratory failure (4); adult respiratory distress syndrome (116); pulmonary edema (42); newborn respiratory distress syndrome (101); Respiratory Paralysis (1); FETAL AKINESIA, RESPIRATORY INSUFFICIENCY, MICROCEPHALY, POLYMICROGYRIA, AND DYSMORPHIC FACIES (1); Hypoventilation (18); Respiratory Acidosis (1); Airway Obstruction (17); Respiratory Underresponsiveness to Hypoxia and Hypercapnia (2); NEURODEGENERATION WITH DEVELOPMENTAL DELAY, EARLY RESPIRATORY FAILURE, MYOCLONIC SEIZURES, AND BRAIN ABNORMALITIES (1)
Evidence codes: ISO sequence orthology

Genes annotated directly (120):
- Abca3 (ATP binding cassette subfamily A member 3): ISO PMID:22068586
- Abcb11 (ATP binding cassette subfamily B member 11): ISO from ClinVar PMID:10579978
- Abo (ABO, alpha 1-3-N-acetylgalactosaminyltransferase and alpha 1-3-galactosyltransferase): ISO from CTD PMID:32558485
- Aco2 (aconitase 2): ISO from ClinVar PMID:25741868
- Acta1 (actin, alpha 1, skeletal muscle): ISO from ClinVar PMID:25741868
- Agtpbp1 (ATP/GTP binding carboxypeptidase 1): ISO from ClinVar PMID:25741868
- Aldh18a1 (aldehyde dehydrogenase 18 family, member A1): ISO from ClinVar PMID:28492532
- Alpl (alkaline phosphatase, biomineralization associated): ISO from ClinVar PMID:24022022
- Apc (APC regulator of WNT signaling pathway): ISO from ClinVar PMID:17963004
- Arhgef9 (Cdc42 guanine nucleotide exchange factor 9): ISO from ClinVar PMID:28492532
- Arid1a (AT-rich interaction domain 1A): ISO from ClinVar PMID:25741868
- Asah1 (N-acylsphingosine amidohydrolase 1): ISO from ClinVar PMID:24355074
- Bicd2 (BICD cargo adaptor 2): ISO from ClinVar PMID:23664119
- Blm (BLM RecQ like helicase): ISO from ClinVar PMID:25741868
- Brat1 (BRCA1-associated ATM activator 1): ISO from ClinVar PMID:22279524
- Brca2 (BRCA2, DNA repair associated): ISO from ClinVar PMID:12655567
- Cacna1s (calcium voltage-gated channel subunit alpha1 S): ISO from CTD PMID:19822448
- Card11 (caspase recruitment domain family, member 11): ISO from ClinVar PMID:28492532
- Chit1 (chitinase 1): ISO from ClinVar PMID:25741868
- Chrnb2 (cholinergic receptor nicotinic beta 2 subunit): ISO from ClinVar PMID:26467025
- Clcn1 (chloride voltage-gated channel 1): ISO from ClinVar PMID:10737121
- Col12a1 (collagen type XII alpha 1 chain): ISO from ClinVar PMID:25741868
- Col1a1 (collagen type I alpha 1 chain): ISO from ClinVar PMID:16786509
- Col6a1 (collagen type VI alpha 1 chain): ISO from ClinVar PMID:15689448
- Col6a2 (collagen type VI alpha 2 chain): ISO from ClinVar PMID:17886299
- Crat (carnitine O-acetyltransferase): ISO from ClinVar PMID:28492532
- Crebbp (CREB binding lysine acetyltransferase): ISO from ClinVar PMID:25741868
- Creld1 (CRELD disulfide isomerase 1): ISO from ClinVar PMID:25741868
- Csgalnact1 (chondroitin sulfate N-acetylgalactosaminyltransferase 1): ISO from ClinVar PMID:28492532
- Ctnna1 (catenin alpha 1): ISO from ClinVar PMID:28492532
- Ctsc (cathepsin C): ISO from ClinVar PMID:28492532
- Dars2 (aspartyl-tRNA synthetase 2 (mitochondrial)): ISO from ClinVar PMID:17384640
- Def6 (DEF6 guanine nucleotide exchange factor): ISO from ClinVar PMID:28492532
- Dnah9 (dynein, axonemal, heavy chain 9): ISO from ClinVar PMID:25741868
- Dock8 (dedicator of cytokinesis 8): ISO from ClinVar PMID:25741868
- Dot1l (DOT1 like histone lysine methyltransferase): ISO from ClinVar PMID:37827158
- Dync2h1 (dynein cytoplasmic 2 heavy chain 1): ISO from ClinVar PMID:19442771
- Ecel1 (endothelin converting enzyme-like 1): ISO PMID:10400672
- Etfdh (electron transfer flavoprotein dehydrogenase): ISO from ClinVar PMID:16510302
- Fbln5 (fibulin 5): ISO from CTD PMID:12189163
- Fpr1 (formyl peptide receptor 1): ISO from ClinVar PMID:28492532
- Fra10ac1 (FRA10A associated CGG repeat 1): ISO from ClinVar PMID:25741868
- Fst (follistatin): ISO PMID:7885475
- Gaa (alpha glucosidase): ISO from ClinVar PMID:11071489
- Gbe1 (1,4-alpha-glucan branching enzyme 1): ISO from ClinVar PMID:25741868
- Gc (vitamin D binding protein): disease progression, ISO PMID:12545009
- Gjb2 (gap junction protein, beta 2): ISO from ClinVar PMID:10204859
- Gucy2e (guanylate cyclase 2E): ISO from ClinVar PMID:10951519
- H1f4 (H1.4 linker histone, cluster member): ISO from ClinVar PMID:23945933
- Hesx1 (HESX homeobox 1): ISO from ClinVar PMID:19093031
- Hexa (hexosaminidase subunit alpha): ISO from ClinVar PMID:10083731
- Hexb (hexosaminidase subunit beta): ISO from ClinVar PMID:28492532
- Hydin (Hydin, axonemal central pair apparatus protein): ISO from ClinVar PMID:25741868
- Ifih1 (interferon induced with helicase C domain 1): ISO from ClinVar PMID:24686847
- Ift80 (intraflagellar transport 80): ISO from CTD PMID:17468754
- Igf1r (insulin-like growth factor 1 receptor): ISO from CTD PMID:20620343
- Ighmbp2 (immunoglobulin mu DNA binding protein 2): ISO from ClinVar PMID:28492532
- Il12rb2 (interleukin 12 receptor subunit beta 2): ISO from ClinVar PMID:25741868
- Il15 (interleukin 15): ISO PMID:20003352
- Il18 (interleukin 18): ISO PMID:19357034
- Inpp5e (inositol polyphosphate-5-phosphatase E): ISO from ClinVar PMID:15786477
- Itgam (integrin subunit alpha M): ISO from ClinVar PMID:25741868
- Itgb2 (integrin subunit beta 2): ISO from ClinVar PMID:28492532
- Kcnh2 (potassium voltage-gated channel subfamily H member 2): ISO from ClinVar PMID:25741868
- Kcnq1 (potassium voltage-gated channel subfamily Q member 1): ISO from ClinVar PMID:12566525
- Kit (KIT proto-oncogene receptor tyrosine kinase): ISO from ClinVar PMID:25741868
- Lztfl1 (leucine zipper transcription factor-like 1): ISO from CTD PMID:32558485
- Lzts1 (leucine zipper tumor suppressor 1): ISO from ClinVar PMID:28492532
- Mapt (microtubule-associated protein tau): ISO from CTD PMID:14595660
- Mbl2 (mannose binding lectin 2): ISO PMID:18582923
- Mecp2 (methyl CpG binding protein 2): ISO from CTD PMID:19559301
- Mefv (MEFV innate immunity regulator, pyrin): ISO from ClinVar PMID:10090880
- Mgme1 (mitochondrial genome maintenance exonuclease 1): ISO from CTD PMID:23313956
- Morc2 (MORC family CW-type zinc finger 2): ISO from ClinVar PMID:25741868
- Mybpc3 (myosin binding protein C3): ISO from ClinVar PMID:16199547
- Myh7 (myosin heavy chain 7): ISO from ClinVar PMID:20474083
- Nars2 (asparaginyl-tRNA synthetase 2, mitochondrial): ISO from ClinVar PMID:28492532
- Neb (nebulin): ISO from ClinVar PMID:24033266
- Nup188 (nucleoporin 188): ISO PMID:32275884
- Odad4 (outer dynein arm docking complex subunit 4): ISO from ClinVar PMID:25741868
- Oprm1 (opioid receptor, mu 1): ISO from CTD PMID:27192616
- Pc (pyruvate carboxylase): ISO from ClinVar PMID:28492532
- Pdyn (prodynorphin): ISO from CTD PMID:6662192
- Pigk (phosphatidylinositol glycan anchor biosynthesis, class K): ISO from ClinVar PMID:25741868
- Plat (plasminogen activator, tissue type): ISO from CTD PMID:25331496
- Pnkp (polynucleotide kinase 3'-phosphatase): ISO from ClinVar PMID:10446192
- Polg (DNA polymerase gamma, catalytic subunit): ISO from ClinVar PMID:11555352
- Polr3a (RNA polymerase III subunit A): ISO from ClinVar PMID:25741868
- Pprc1 (PPARG related coactivator 1): ISO from ClinVar PMID:25741868
- Pros1 (protein S): ISO from ClinVar PMID:25741868
- Pura (purine rich element binding protein A): ISO from ClinVar PMID:25741868
- Ryr1 (ryanodine receptor 1): ISO from ClinVar PMID:20301325; ISO from ClinVar PMID:25741868
- Scn4a (sodium voltage-gated channel alpha subunit 4): ISO from ClinVar PMID:1310898
- Sftpb (surfactant protein B): ISO PMID:12515908; ISO PMID:12639841; ISO PMID:1622844; 1 more
- Slc23a1 (solute carrier family 23 member 1): ISO from CTD PMID:11984597
- Slc25a46 (solute carrier family 25, member 46): ISO from ClinVar PMID:25741868
- Slx4 (SLX4 structure-specific endonuclease subunit): ISO from ClinVar PMID:21240277
- Smn1 (survival of motor neuron 1, telomeric): ISO from ClinVar PMID:17761649
- Snupn (snurportin 1): ISO from ClinVar PMID:25741868
- Spata7 (spermatogenesis associated 7): ISO from ClinVar PMID:25741868
- Spg11 (SPG11 vesicle trafficking associated, spatacsin): ISO from ClinVar PMID:26467025
- Spop (speckle type BTB/POZ protein): ISO from ClinVar PMID:25741868
- Stra6 (signaling receptor and transporter of retinol STRA6): ISO from ClinVar PMID:19839040
- Stxbp1 (syntaxin binding protein 1): ISO from ClinVar PMID:18414213
- Syne2 (spectrin repeat containing nuclear envelope protein 2): ISO from ClinVar PMID:28492532
- Tbcd (tubulin folding cofactor D): ISO from CTD PMID:27666374
- Tbx6 (T-box transcription factor 6): ISO from ClinVar PMID:28492532
- Tgfbr1 (transforming growth factor, beta receptor 1): ISO from ClinVar PMID:25741868
- Tlk2 (tousled-like kinase 2): ISO from ClinVar PMID:28492532
- Tmem63b (transmembrane protein 63B): ISO from ClinVar PMID:25741868
- Tnfrsf13b (TNF receptor superfamily member 13B): ISO from ClinVar PMID:16007086
- Tph2 (tryptophan hydroxylase 2): ISO PMID:35715469
- Trh (thyrotropin releasing hormone): ISO from CTD PMID:1305443
- Triobp (TRIO and F-actin binding protein): ISO from ClinVar PMID:24033266
- Ttn (titin): ISO from ClinVar PMID:22335739
- Ugp2 (UDP-glucose pyrophosphorylase 2): ISO from ClinVar PMID:25741868
- Vars2 (valyl-tRNA synthetase 2, mitochondrial): ISO from ClinVar PMID:25741868
- Vrk1 (VRK serine/threonine kinase 1): ISO from ClinVar PMID:19646678
- Wdr37 (WD repeat domain 37): ISO from ClinVar PMID:25741868
- Wrn (WRN RecQ like helicase): ISO from ClinVar PMID:11863428

Genes annotated directly: ISO from ClinVar (16):
Cachd1, Cacna1d, Chd7, Chmp2b, Eif2s3, Hnrnpu, Kiaa1210, mt-Nd4, Myrf, Naa30, Ppfia3, Senp7, Sh2d1a, Stat1, Syn1, Unc80

Further genes annotated to more specific terms (257):
Pdcd10, Hmbs, Serpine1, Edn3, Pla2g2a, Mir127, Pdpn, Mir128-2, Mirlet7b, Camk2b, Il1rn, Dctn1, Col2a1, Raf1, Mylk, Kcnj16, Mmp1, Lama2, Ccn4, Phox2b, Nkx2-1, Tlr3, Tmem67, Cc2d1a, Fbn1,
Tnf, Skil, Ifrd1, Tlr4, Mir26a1, Ptpn11, Atp1a2, Hspa4, Parp1, Ccl2, Tsc2, Nos2, Atad3a, Col4a5, Gamt, Lztr1, Clcn6, Mybpc1, Lim2, Hspg2, Prdx6, Mir223, Nipbl, Nprl2, S100a9,
Kmt2a, Fxr1, Aff2, Mmp9, Bdnf, Scnn1a, Cat, Adipoq, Nfix, Mir30b, Sod2, Mif, Mt2, Hba-a2, Las1l, Psma4, Slc12a2, Smad7, Il13, Lta, Gnrh1, Surf1, Slc25a11, Pigq, Il17a,
Ppbp, Atp7a, Dok7, Hsd17b10, Gstp1, Hspa1a, Scn2a, Tgfb1, Amer1, S100a4, Il10, Ccdc39, Nalcn, Il9, Dnajb4, Nppb, Ada, Alb, Epg5, Cntnap1, Plau, Dnase1, Ambp, Vwce, Ebf1,
Tlx3, Gabrb1, Mir337, Tspan8, Pmpca, Magel2, Clcn5, Ret, Mir30a, Npy, Lep, Cxcl6, Acaa2, Hbb-b1, Fgfr2, Erf, Mir349, Adora2a, Egr1, Thbd, Ramp2, Agt, Tlr9, Sftpc, Sgms1,
Tnfrsf1b, Pik3cd, Hspa1b, Lcn2, Nlrp3, Alox5, Vegfa, Wdr19, Lbx1, Rps6ka3, Cxcl10, Ralgapa1, Afg3l2, Mir126a, Snrnp200, Igfbp6, Ace2, C5, Ghrh, C5ar1, Dpagt1, Pla2g4a, Tlr5, Akr1b1, Cftr,
Tnnt2, Tcof1, Npsr1, Por, Mir346, mt-Nd5, Arid1b, Supt5h, Klhl40, Scnn1b, Ager, Kif5b, Il1b, Kcnj16<em1Mcwi>, Ccl5, Serpinc1, Mt3, Nf1, Mdh1, Asxl3, Lct, Trip11, Myo1h, Champ1, Gucy1a1,
Ptgfr, Capn1, Fis1, Muc1, Pex1, Epas1, Ehmt1, Icam1, Mir135b, Alad, Nsd1, Bckdk, Mir18a, Ube3b, Mir155, Mir19a, Mir99a, Mapk14, Eif2ak1, Ghrhr, Sftpd, Xiap, Flna, Znf865, Cdk13,
Tnfrsf1a, Hmox1, Gdnf, Hba-a1, Hspa12b, Tnnc2, C3, Sod1, Armc9, Timp1, C3ar1, Fgfr4, Tgfa, Tbxa2r, Auts2, Sftpa1, Med11, Ttc21b, Psmb9, Il33, Gls, Edn1, Gnas, F3, Nos3,
Dnm1l, Mir210, Piezo2, Tfpi, Chpt1, Ces3a, Adcy9, Mir344-1, G8, Ripk3, Prps1, Mfn2, Mfn1, Alg1, Serpina3n, Serpinh1, Megf10, Mirlet7d, Ace, Cyb5a, Tardbp, Myod1, Septin5, Dyrk1a, Tacr1,
Oas1a, Ndst1, Nsd2, Ca1, Efl1, Tbck, Adrb2
